calcium-dependent cysteine-type endopeptidase activity
Xenopus tropicalis, Gene Ontology annotations

Catalysis of the hydrolysis of nonterminal peptide bonds in a polypeptide chain by a mechanism using a cysteine residue at the enzyme active center, and requiring the presence of calcium.

Identifier: GO:0004198
Parent terms: is a cysteine-type endopeptidase activity
Aspect: molecular function
Evidence codes: IBA biological aspect of ancestor; IEA electronic annotation

Genes annotated directly: enables, IEA; IBA (20):
- capn15 (calpain 15)
- capn10l (calpain 10-like)
- LOC100495980 (calpain-2 catalytic subunit)
- capn8.3 (calpain 8 gene 3)
- capn3 (calpain 3)
- capn12 (calpain 12)
- capn14 (calpain 14)
- capn13 (calpain 13)
- capn9 (calpain 9)
- capn5 (calpain 5)
- capn8.6 (calpain 8 gene 6)
- capn6 (calpain 6)
- LOC108647647 (calpain-8-like)
- capn10 (calpain 10)
- capn1 (calpain 1, (mu/I) large subunit)
- LOC100495090 (calpain-5-like)
- capn8.5 (calpain 8 gene 5)
- capn11 (calpain 11, (mu/I) large subunit a)
- capn8 (calpain 8 gene 1)
- capn2 (calpain 2)

Genes annotated directly: enables, IEA (6):
- adgb (androglobin)
- capn7 (calpain 7)
- LOC101730581 (calpain-8)
- LOC101731595 (calpain-8-like)
- LOC116410873 (calpain-2 catalytic subunit-like)
- XB5844015 (provisional ortholog of calpain 2)
